Organism: Homo sapiens
Source: Enrichr library Rare Diseases AutoRIF ARCHS4 Predictions
Set type: genes associated with a disease
Resource: https://amp.pharm.mssm.edu/geneshot/

Genes (200):
ABCD1, ACSL5, ADAMDEC1, ADORA2A, AIF1, ALDOB, AMN, AMPD3, ANPEP, ANXA11, APOBR, APOL2, ARSA, BATF, BCL3, C1QA, C1QC, C2, CASP4, CASP5, CCL15-CCL14, CCL3, CCR5, CCRL2, CD274,
CD4, CD40, CD68, CDHR2, CDHR5, CEBPB, CES2, CHMP4B, CREB3L3, CREG1, CTDSP1, CTSA, CTSB, CTSD, CTSZ, CYBA, CYP4F12, DGAT1, DHX58, DPEP1, DPP7, DRAM1, ECM1, EFHD2, EHD1,
EMILIN2, ENG, EPS8L3, FCGRT, FLVCR2, FOLR2, FTL, GBP2, GK, GNAI2, GPR84, GRAMD1A, GRINA, GRN, HBA2, HCK, HLA-A, HLA-DRB1, ICAM1, IER3, IFI35, IFNGR2, IL10, IL13RA1, IL15RA,
IL1RN, IL27, IRF5, IRF7, KCNN4, KCNQ1, KHK, KHNYN, LAMP1, LAPTM5, LGALS9, LGMN, LILRB1, LILRB2, LILRB4, LILRB5, LITAF, LRP10, MAN2B1, MAP2K3, MAP3K11, MAPK13, MAPKAPK2, MEP1A, METRNL,
MGAT1, MMP19, MMP9, MOB3C, MOGAT2, MTTP, MYO1A, MYO9B, NAALADL1, NAGLU, NAPA, NFKB2, NFKBIE, NINJ1, NIPAL4, NLRP6, NPC2, NR1H3, NR1H4, NUCB1, OGFR, OSCAR, PARP10, PARP12, PFKFB3,
PIK3R5, PILRA, PLAUR, PLEKHO1, PLEKHO2, PML, PPP1R18, PRAP1, PRKCD, PSAP, RAB5C, RAB7B, RELB, RHOG, RILP, RIN3, RNASE1, RNF19B, SBNO2, SCAMP2, SDF4, SECTM1, SELENOP, SHFL, SIGLEC1,
SIGLEC9, SIRPA, SLAMF7, SLC13A2, SLC15A3, SLC23A1, SLC2A6, SLC39A5, SLC43A2, SLC46A3, SLC49A3, SLC5A1, SLC5A9, SLC6A19, SOCS1, SOCS3, SPHK1, SPI1, SPSB1, SQOR, SRC, STAB1, STAT5A, STAT6, STK40,
TAP1, TCIRG1, TGFB1, TICAM1, TMBIM1, TMEM127, TMEM51, TNF, TNFAIP2, TNFRSF14, TNFRSF1A, TNFRSF1B, TNIP1, TOM1, TPP1, TRAF1, TRIM25, TRIP10, TYMP, TYROBP, UNC93B1, VASP, XDH, XPNPEP2, ZC3H12A

Set: Retinopathy arteriosclerotic
